microRNA set: Flna
Species: Mus musculus
Database: miEAA, miRTarBase mature

microRNAs (3):
- mmu-let-7b-5p
- mmu-miR-15a-5p
- mmu-miR-24-3p
